cytotoxic T cell degranulation
Bos taurus, Gene Ontology annotations

The regulated exocytosis of secretory granules containing preformed mediators such as perforin and granzymes by a cytotoxic T cell.

Identifier: GO:0043316
Synonyms: cytotoxic T cell granule exocytosis; cytotoxic T lymphocyte degranulation; cytotoxic T lymphocyte granule exocytosis; cytotoxic T-cell degranulation; cytotoxic T-cell granule exocytosis; cytotoxic T-lymphocyte degranulation
Parent terms: is a leukocyte degranulation; part of T cell mediated cytotoxicity; part of T cell activation involved in immune response
Aspect: biological process
Evidence codes: IEA electronic annotation; ISS sequence or structural similarity

Genes annotated directly (3):
- VAMP8 (vesicle associated membrane protein 8): involved in, ISS; IEA
- STXBP2 (syntaxin binding protein 2): involved in, IEA
- STX11 (syntaxin 11): involved in, IEA
